# DNA replication checkpoint

Organism: Danio rerio
Source: FishEnrichr library Phenotype GeneRIF
Set type: genes linked to the term through PubMed papers that mention both

Genes (10):
dtl folr uhrf1 tp53 cdkn1d 192346 prim1 gon4lb cdt1 ahctf1
